Organism: Xenopus tropicalis
Source: Alliance of Genome Resources disease annotations
Evidence codes: IEA electronic annotation

Associated genes (1):
- vps4b (vacuolar protein sorting 4 homolog B): implicated via orthology, IEA based on VPS4B (Hsa)

Disease: dentin dysplasia type IB
A dentin dysplasia characterized by teeth with crowns that have normal morphology and roots that are short, blunt, and malformed, resulting in tooth hypermobility and subsequent exfoliation of permanent dentition starting in the second decade that has material basis in heterozygous mutation in the VPS4B gene on chromosome 18q21.
Identifier: DOID:0070705
Synonyms: DENTIN DYSPLASIA, TYPE IB
Parent terms: is a autosomal dominant disease; is a dentin dysplasia
